aspartyl-tRNA aminoacylation
Drosophila melanogaster, Gene Ontology annotations

The process of coupling aspartate to aspartyl-tRNA, catalyzed by aspartyl-tRNA synthetase. The aspartyl-tRNA synthetase is a class-II synthetase. The activated amino acid is transferred to the 3'-OH group of an aspartic acid accetping tRNA.

Identifier: GO:0006422
Parent terms: is a tRNA aminoacylation for protein translation
Aspect: biological process
Evidence codes: IBA biological aspect of ancestor; IEA electronic annotation; TAS traceable author statement

Genes annotated directly (2):
- AspRS (Aspartyl-tRNA synthetase): involved in, TAS PMID:26761199; IEA; IBA
- AspRS-m (Aspartyl-tRNA synthetase, mitochondrial): involved in, TAS PMID:26761199; IBA
